Spinocerebellar Ataxia with Epilepsy
Homo sapiens, Rat Genome Database disease ontology annotations

Identifier: DOID:9006476
Synonyms: Myoclonic Epilepsy Myopathy Sensory Ataxia
Parent terms: is a epilepsy; is a mitochondrial metabolism disease; is a Spinocerebellar Ataxias
Evidence codes: IAGP association of genotype and phenotype

Genes annotated directly (1):
- POLG (DNA polymerase gamma, catalytic subunit): IAGP from ClinVar PMID:11431686; IAGP from ClinVar PMID:15477547; IAGP from ClinVar PMID:1582434; 1 more
